establishment of mitochondrion localization
Sus scrofa, Gene Ontology annotations

The directed movement of the mitochondrion to a specific location.

Identifier: GO:0051654
Synonyms: establishment of mitochondria localization; establishment of mitochondrion localisation; mitochondria positioning; mitochondrial migration; mitochondrion positioning
Parent terms: is a mitochondrion localization; is a establishment of organelle localization
Child terms with annotated genes: establishment of mitochondrion localization, microtubule-mediated (16); mitocytosis (2)
Aspect: biological process
Evidence codes: IEA electronic annotation

Genes annotated directly (2):
- MYO19 (myosin XIX): involved in, IEA
- MARK1 (microtubule affinity regulating kinase 1): involved in, IEA

Further genes annotated to more specific terms (18):
- ACTR10 (actin related protein 10)
- ARMCX2 (armadillo repeat containing X-linked 2)
- ARMCX3 (armadillo repeat containing X-linked 3)
- EPCIP (exosomal polycystin 1 interacting protein)
- HDAC6 (histone deacetylase 6)
- HIF1A (hypoxia inducible factor 1 subunit alpha)
- HSBP1 (heat shock factor binding protein 1)
- KIF5B (kinesin family member 5B)
- KIF5C (kinesin family member 5C)
- KIFBP (kinesin family binding protein)
- KIFC2 (kinesin family member C2)
- LOC100520992 (protein ARMCX6)
- NEFL (neurofilament light chain)
- PKD1 (polycystin 1, transient receptor potential channel interacting)
- RHOT1 (ras homolog family member T1)
- RHOT2 (ras homolog family member T2)
- SPAST (spastin)
- SYBU (syntabulin)
